Organism: Homo sapiens
Source: ChEA3 tissue library, ovary
Content: genes co-expressed with the factor in samples of this tissue

Co-expressed genes (300):
COMMD6, SPCS2, HIKESHI, TMEM258, TMEM35B, MPZL2, MLF1, TSTD1, LAMTOR2, DNAJC19, TIMM8B, PAFAH1B2, COA3, HSPE1, KBTBD3, BCL10, TMEM14A, ATP5MG, CFAP96, CRIPT, SDHD, CLDN25, OST4, OSER1, RBX1,
PHPT1, RBM7, RPS19, ATP5IF1, NDUFB2, CTD-2583A14.9, USP2, DGUOK, UBC, SEC22B, DPAGT1, PTRHD1, SLC35F2, COX7A2, COX6A1, ATP5MJ, DAD1, SPCS2P4, COMMD3, CXCL3, TMA7, FTLP5, S100A13, CYSTM1, MRPL18,
SUMO1, UFC1, SARNP, UQCR10, DPY30, NDUFA12, UBE2B, NBDY, DERL2, FOLR1, PDZK1IP1, GNG5, TRMT112, VWA5A, FMC1, GSTP1, STT3A, SMIM26, TEN1, SDHAF2, SKP1, TMEM216, ATP6V1G1, C11orf52, STMP1,
UCP2, SLC25A3P1, FRG1, TMEM9, CFAP126, BRK1, TMEM179B, TOMM5, ATP6V0E1, NDUFA6, ACP1, RP11-544M22.13, BROX, OCIAD2, COX5B, IFT46, NDUFC2-KCTD14, COX14, SMDT1, RP11-65B7.2, VPS29, FTLP2, PSMB5, SNRPN, LSM6,
SELENOW, PTS, METTL18, MRPL33, SSBP1, GPN1, EIF1B, S100A11, ATP5PO, SNRPE, RP11-762I7.5, GPRC5A, LMAN2L, FAM229B, RPP21, WTAP, ROMO1, FTL, SAP18, SERF2, MICOS10, POMP, BIK, DYNLL1, MRPL47,
NDUFB8, WDR83OS, COPS9, SMIM22, PRPF38A, MRPL36, SRI, NDUFS2, PDCD10, C4BPAP2, ATRAID, NOP10, MEA1, PMAIP1, TMEM126A, POLR2H, IAH1, ARLN, TMEM265, CARD16, TZMP1, MRPL50, MRPS21, CNOT9, C19orf53,
CRIP1, NDUFB3, SELENOK, DNALI1, ATP6V1F, HIGD1A, C2orf76, EXOSC5, COA4, UQCRQ, C1D, CWC15, NAA20, MRPL20, CKLF, TIMM17A, NGDN, HMGN2P4, NDUFA2, BEX3, RP4-781L3.1, TRAPPC4, NDUFA13, CHCHD5, LIMS4,
GPHRB, MRPL22, NEDD8, UQCC5, CLDND1, CREB3, ELF3, CUTA, DEDD, SNU13, FTLP15, TXNDC17, C14orf119, CACYBP, SPCS1, CDK2AP2, COQ10B, CXCL2, TMEM60, GABARAPL2, AIG1, GEMIN7, DDOST, RBM34, ARL6IP5,
CAPZA1, SNRPG, PSENEN, EEF1AKMT1, TTC9C, TCEAL9, ING3, RBM4, RFXANK, RAP2B, PRDX2, RP11-16E23.4, CISD1, TMEM141, ACTR10, RPP30, PGM2L1, EAPP, CTTN, ANAPC11, PPP2R5C, MRPL44, UQCC2, SNRNP27, MYNN,
VAMP8, COX7A2L, SOX4, TMEM230, CDC26, SFT2D1, IER3IP1, VTA1, SDHAF3, HMGN3, STX8, LAPTM4A, COXFA4, RP11-70F11.2, EXOSC8, TMBIM6, TRIAP1, HSPE1P7, IFT52, SCNM1, PRDX5, ATP5ME, WASHC3, COMMD7, UBE2N,
FAAH2, MORN2, UTP11, MAP3K13, SLC35A1, TPI1, PSMB6, COX16, DNAJA1, ORMDL2, RNF5, RP11-646I19.1, PSMB3, RP11-14K2.1, PFDN5, TMEM144, SS18L2, TMBIM4, NPC2, SPMIP6, LSM2, ARL3, DBI, PARD6B, FTLP1,
NDUFB6, CAPSL, KLF10, CAMTA1, CCDC167, NME5, POLR2K, CXADR, TMEM139, CH17-270A2.2, CETN2, TM2D1, TPRKB, MOB4, LAMTOR3, RPL21P12, LSM5, ARFIP1, MRPS7, LAMTOR1, DDX47, RP11-289K10.1, SGPL1, RBM8A, PEX11B

Transcription factor: THYN1 (thymocyte nuclear protein 1)
